rnh1 (ribonuclease H1)
Drosophila melanogaster, GTRD 18.06

Method: at least one ChIP-seq meta-cluster of the factor in the promoter, -1000 to +100 bp from the transcription start site

Bound genes (77):
ash1, bru2, CG13380, CG14223, CG14324, CG1998, CG30389, CG33453, CG34299, CG3919, CG4174, CG43192, CG43759, CG4615, CG8249, CG8343, COX7C, Duox, eya, flfl, Klp10A, lncRNA:CR42721, mir-9377, mri, omd,
otk2, Pdk1, sand, Sema1a, Set2, snoRNA:CG31191-a, snoRNA:Psi28S-3342, snoRNA:U3:54Aa, snRNA:7SKa, stwl, Tob, tRNA:Ala-AGC-2-2, tRNA:Arg-ACG-1-1, tRNA:Arg-ACG-1-4, tRNA:Arg-ACG-1-5, tRNA:Arg-TCG-2-1, tRNA:Arg-TCG-2-4, tRNA:Asn-GTT-1-1, tRNA:Asn-GTT-1-2, tRNA:Asp-GTC-1-4, tRNA:Asp-GTC-1-5, tRNA:Glu-TTC-1-1, tRNA:Glu-TTC-1-2, tRNA:Gly-GCC-1-12, tRNA:Gly-GCC-1-13,
tRNA:His-GTG-1-1, tRNA:His-GTG-1-2, tRNA:Ile-TAT-1-1, tRNA:Ile-TAT-1-2, tRNA:Leu-AAG-1-2, tRNA:Leu-CAA-2-3, tRNA:Leu-CAG-1-8, tRNA:Leu-TAG-1-1, tRNA:Leu-TAG-1-2, tRNA:Lys-CTT-1-11, tRNA:Lys-CTT-1-5, tRNA:Pro-CGG-2-3, tRNA:Pro-TGG-1-2, tRNA:Ser-CGA-1-1, tRNA:Ser-CGA-1-2, tRNA:Thr-AGT-1-2, tRNA:Thr-AGT-1-7, tRNA:Thr-AGT-2-1, tRNA:Thr-TGT-2-1, tRNA:Trp-CCA-2-3, tRNA:Trp-CCA-2-4, tRNA:Trp-CCA-2-6, tRNA:Tyr-GTA-1-3, tud, tun,
Vha100-1, XRCC1
